Organism: Homo sapiens
Source: Harmonizome dataset GAD Gene-Disease Associations
Set type: disease
Association: gene-disease associations curated from genetic association studies
Measurement: genetic association by data aggregation from genome-wide association and other genetic association studies

Genes (33):
KANSL1 TNNI3K DENND4A GCNT2 SGCZ CNTN5 EMC1 DDC CADPS2 FGF14 RSPH4A WDR70 YAP1 FARP1 SNTG1 BOK ULK4 GLYATL3 KCNIP4 SBNO1 DENND2B ELMO1 DNAH11 HMGA2 CSMD2
SH3BP5 FRMD6 SHB NTN4 PTPRD THSD7B SLIT1 CDH4

Gene set: brain
1: The portion of the vertebrate central nervous system that constitutes the organ of thought and neural coordination, includes all the higher nervous centers receiving stimuli from the sense organs and interpreting and correlating them to formulate the motor impulses, is made up of neurons and supporting and nutritive structures, is enclosed within the skull, and is continuous with the spinal cord through the foramen magnum. Also named encephalon. 2: A nervous center in invertebrates comparable in position and function to the vertebrate brain. (BRENDA Tissue and Enzyme Source Ontology, BTO_0000142)
